(-)-Epicatechin gallate
Homo sapiens, Probes & Drugs

Targets (25):
- ERVW-4 (endogenous retrovirus group W member 4): biochemical pActivity 6.12
- DYRK1A (dual specificity tyrosine phosphorylation regulated kinase 1A): biochemical pActivity 6.28
- PSMB5 (proteasome 20S subunit beta 5): biochemical pActivity 6.71
- RAD52 (RAD52 DNA repair protein): biochemical pActivity 5.64
- CNR2 (cannabinoid receptor 2): biochemical pActivity 4.02
- SLCO1B1 (solute carrier organic anion transporter family member 1B1): cellular pActivity 5.55
- BCL2 (BCL2 apoptosis regulator): biochemical pActivity 6.52
- ELAVL3 (ELAV like RNA binding protein 3): biochemical pActivity 6.7
- CNR1 (cannabinoid receptor 1): biochemical pActivity 4.33
- PGD (phosphogluconate dehydrogenase): biochemical pActivity 6.68
- SYNJ2 (synaptojanin 2): cellular pActivity 5.54
- SNCA (synuclein alpha): cellular pActivity 5.01
- ADAMTS5 (ADAM metallopeptidase with thrombospondin type 1 motif 5): biochemical pActivity 7.0
- KRAS (KRas proto-oncogene, GTPase): cellular pActivity 4.05
- SLCO1B3 (solute carrier organic anion transporter family member 1B3): cellular pActivity 5.4
- FABI: biochemical pActivity 6.7
- HSD17B8 (hydroxysteroid 17-beta dehydrogenase 8): biochemical pActivity 6.0
- MET (MET proto-oncogene, receptor tyrosine kinase): biochemical pActivity 5.0
- SLCO2B1 (solute carrier organic anion transporter family member 2B1): cellular pActivity 4.33
- ADAMTS4 (ADAM metallopeptidase with thrombospondin type 1 motif 4): biochemical pActivity 7.0
- MAPK14 (mitogen-activated protein kinase 14): biochemical pActivity 5.83
- FASN (fatty acid synthase): biochemical pActivity 4.28
- TAS2R39 (taste 2 receptor member 39): agonist; biochemical pActivity 4.67
- ZWF1: biochemical pActivity 6.75
- FABZ: biochemical pActivity 6.4
